Organism: Sus scrofa
Source: Gene Ontology annotations
Aspect: biological process
Evidence codes: IEA electronic annotation

Genes annotated directly (1):
- SSNA1 (SS nuclear autoantigen 1): involved in, IEA

GO term: axon arborization
The process in which the terminal anatomical structures of an axon are generated and organized into branches of specialised projections, or boutons. An axon is the long process of a neuron that conducts nerve impulses, usually away from the cell body to the terminal branches.
Identifier: GO:0140060
Parent terms: is a axonogenesis; is a neuron projection arborization
